Organism: Homo sapiens
Source: Human Reference Atlas ASCT+B tables
Organ: kidney
References: PMID:31249312, PMCID:PMC6597610; https://doi.org/10.1038/s41467-019-10861-2; PMID:31689386; https://doi.org/10.1016/j.devcel.2019.10.005; https://doi.org/10.1172/jci.insight.133267

Gene markers (5):
AQP2, AQP3, FXYD4, GATA3, SCNN1G

Protein markers (1):
- AQP2 (aquaporin 2)

Cell type: Cortical Collecting Duct Principal Cell, kidney
Located in: Collecting Duct (Cortex)
